transmission of nerve impulse
Rattus norvegicus, Gene Ontology annotations

The neurological system process in which a signal is transmitted through the nervous system by a combination of action potential propagation and synaptic transmission.

Identifier: GO:0019226
Synonyms: conduction of nerve impulse; signal transmission along a neuron
Parent terms: is a nervous system process; part of cell communication
Child terms with annotated genes: neuronal action potential propagation (12); neuronal action potential (46)
Aspect: biological process
Evidence codes: IBA biological aspect of ancestor; IEA electronic annotation; IEP expression pattern; ISO sequence orthology; ISS sequence or structural similarity

Genes annotated directly (6):
- Cacng2 (calcium voltage-gated channel auxiliary subunit gamma 2): acts upstream of or within, ISO | involved in, IBA
- Cacng4 (calcium voltage-gated channel auxiliary subunit gamma 4): acts upstream of or within, ISO | involved in, IBA
- Penk (proenkephalin): involved in, IEA; ISO
- Rgs21 (regulator of G-protein signaling 21): involved in, IEA; ISO
- S1pr1 (sphingosine-1-phosphate receptor 1): involved in, IEP PMID:7959012
- Sod1 (superoxide dismutase 1): acts upstream of or within, ISO | involved in, ISS

Genes annotated directly: acts upstream of or within, ISO (21):
Atp1a3 Cacna1a Cacna1e Chrm5 Col6a1 Dmrt3 Drd1 Drd5 Efr3b Grm7 Gsg1l Jam3 Kcnj8 Kcnq2 Mag Nfasc Otoa Pafah1b1 Pak1 Pmp22 Sptbn4

Genes annotated directly: involved in, ISO (5):
Cntnap2 Oprm1 Fmr1 Scn11a Prx

Genes annotated directly: involved in, IBA (4):
Cacng7, Cacng5, Cacng3, Cacng8

Further genes annotated to more specific terms (50):
Scn2a Gprin3 Nrcam Asic5 Kcnq3 Ntrk2 Gria1 Cldn19 P2rx4 Chrna7 Scn1b Gpr88 Kcnmb4 Ntrk3 Scn4b Myh14 Scn1a Scn9a Chrna1 P2rx2 Scn8a P2rx3 Mtor Bbs10 P2rx1
Kcnd2 Clcn1 Dcdc2a Ank3 Grik2 Atp1a2 Kcna1 Cacnb4 Kcnmb1 Kcnk4 Npr2 Fkbp1b Scn3a Slco1b2 Cacna1i Kcnmb2 Kcnma1 Hcn1 Kcnk2 Dpp6 P2rx7 Cntnap1 Kcnmb3 Gper1 Kcna2
